Gene list: Leukemia Myeloid
Species: Homo sapiens
Database: Enrichr library Rare Diseases AutoRIF Gene Lists
Set type: genes associated with a disease
Resource: https://amp.pharm.mssm.edu/geneshot/

Genes (102):
ABCB1, ABCG2, ABL1, ASXL1, ATM, BAD, BAX, BCL2, BCL2L1, BCR, BRAF, CALR, CASP3, CASP8, CBFB, CBL, CCK, CCND1, CD14, CD19, CD33, CD34, CD38, CD4, CD44,
CD7, CDK4, CEBPA, CIC, CR1, CR2, CSF3R, CXCL12, CXCR4, DNMT1, DNMT3A, DOT1L, EFS, EGFR, ELN, ERG, ETV6, EZH2, FAS, FGFR1, FLT3, GALE, GAN, GATA1, GATA2,
HEBP1, HOXA9, HP, IDH1, IDH2, JAK1, JAK2, KIT, KMT2A, KRAS, MCL1, MDM2, MECOM, MEIS1, MMUT, MPL, MPO, MSC, MTOR, MYB, MYC, MYH11, NFE2L2, NPM1, NRAS,
NRM, NUP98, PDGFRA, PDGFRB, PML, POLE, PTEN, PTPN11, RARA, REN, RUNX1, RUNX1T1, SCT, SETBP1, SF3B1, SRC, SRSF2, STAT3, TERT, TET2, TF, TLE5, TNF, TP53, U2AF1,
WT1, XIAP
